# TMEM259

Organism: Homo sapiens
Source: miEAA, miRTarBase mature

microRNAs (2):
- hsa-miR-218-5p
- hsa-miR-590-3p
